# protein homodimerization activity

Organism: Mus musculus
Source: Gene Ontology annotations
Aspect: molecular function
Evidence codes: EXP inferred from experiment; IBA biological aspect of ancestor; IDA direct assay; IEA electronic annotation; IMP mutant phenotype; IPI physical interaction; ISO sequence orthology; ISS sequence or structural similarity

Binding to an identical protein to form a homodimer.

Genes annotated directly (164):
- Acod1: enables, IDA PMID:31548418; IEA; ISO
- Actn1: enables, IDA (has input UniProtKB:P12814) PMID:11223950; IEA; ISO
- Agr2: enables, IEA; ISO PMID:31040128
- Ahr: enables, IDA PMID:24001774
- Amelx: enables, IDA PMID:19086270
- Ankrd11: enables, IDA PMID:25413698
- Ano1: enables, IDA PMID:28561733
- Ano6: enables, IDA PMID:30785399
- Aox1: enables, IDA PMID:19401776; ISO
- Atf2: enables, IPI with Atf2 PMID:11231009; IPI with Atf2 PMID:2138707
- Axin1 (axin 1): enables, IPI with Axin1 PMID:17681137
- Baiap2: enables, IDA PMID:24076653
- Bcas1: enables, ISO PMID:14567997
- Bcl10: enables, ISO PMID:10364242
- Bhlhb9: enables, IDA PMID:21199326
- Bhlhe41: enables, IPI with Bhlhe41 PMID:17487425
- Bok: enables, IDA PMID:23429263
- Cadm1: enables, IDA PMID:12826663
- Cadm3: enables, IPI with Cadm3 PMID:12826663
- Ccdc66: enables, IDA PMID:19777273
- Cep57: enables, IEA; ISO; ISS PMID:12717444
- Cer1: enables, IDA PMID:10748465
- Cgas: enables, IDA PMID:29426904; IDA PMID:32911480; IDA PMID:32911481; IDA PMID:32913000; 2 more
- Cidea: enables, IDA PMID:17080483
- Cltrn: enables, IDA PMID:16330324; IEA; ISO
- Cr2: enables, ISO PMID:11728339
- Csf1: enables, IPI with Csf1 PMID:19017797; IEA; ISO
- Csf1r: enables, IPI with Csf1r PMID:19017797
- Cylc1: enables, IDA PMID:38573307
- Dgat2: enables, IPI with Dgat2 PMID:21680734
- Diaph3: enables, IDA PMID:16556604; IMP PMID:18458159
- Dnm1l: enables, IPI with Dnm1l PMID:20585624; ISS; IEA; ISO
- Dnttip1: enables, IEA; ISO; ISO PMID:11473582
- Dsg2: enables, IDA PMID:36268721
- Dst: enables, IDA PMID:14576348; IEA; ISO
- Eif2ak1: enables, IPI with Eif2ak1 PMID:11560503
- Endog: enables, IMP PMID:32192768
- Eng (endoglin): enables, IPI with Eng PMID:8194490; ISO
- Enpp1: enables, IDA PMID:12533192; ISO
- Ern1: enables, IDA PMID:25164867; IEA; ISO
- Ext2: enables, IDA PMID:10639137
- Fibin: enables, IDA PMID:21615908
- Gdf15 (growth differentiation factor 15): enables, IDA PMID:29046435; ISO; IEA
- Gid8: enables, IDA PMID:27920276
- Gnptg: enables, IDA PMID:21173149
- Gopc: enables, IPI with Gopc PMID:11520064
- Gstm3: enables, ISO; ISO PMID:9545290
- Hand1: enables, IPI with Hand1 PMID:10924525
- Hand2 (heart and neural crest derivatives expressed 2): enables, IPI with Hand2 PMID:11812799
- Hes1: enables, IDA PMID:21259317
- Hes6: enables, ISO PMID:11076679
- Hesx1: enables, IDA PMID:12063185
- Heyl: enables, IDA PMID:21259317
- Hip1r: enables, IPI with Hip1r PMID:11564758; IPI with Hip1r PMID:15533940; IPI with Hip1r PMID:18790740; IEA; 1 more
- Hps4: enables, IEA; ISO; ISS PMID:12663659
- Hvcn1: enables, IDA PMID:22569364; IEA; ISO
- Il17a: enables, IDA PMID:18025225
- Il17f: enables, IDA PMID:18025225; IEA; ISO
- Impa1: enables, ISO PMID:17068342
- Impa2: enables, IEA; ISO PMID:17068342
- Iscu: enables, IDA PMID:29097656; IEA; ISO
- Itpr1 (inositol 1,4,5-trisphosphate receptor 1): enables, IDA PMID:28416699
- Izumo1: enables, IDA PMID:19658160; ISO
- Izumo3: enables, IDA PMID:19658160
- Jdp2: enables, IPI with Jdp2 PMID:11231009
- Kcnip3: enables, EXP (has input Kcnip3) PMID:15746104
- Klhl2: enables, ISO PMID:10397770
- Kyat3: enables, IPI with Kyat3 PMID:19029248
- Ldb1: enables, IDA PMID:9315627; IDA PMID:9468533
- Lrp4: enables, IDA PMID:18848351
- Mag: enables, IPI with Mag PMID:27922006
- Map3k12: enables, IDA PMID:8663324
- Mapk4: enables, IDA PMID:16973613
- Mef2d: enables, IPI with Mef2d PMID:9858528
- Mfsd1: enables, IDA PMID:32959924
- Mixl1: enables, IPI with Mixl1 PMID:22164283
- Msi1: enables, IDA (has input Msi1) PMID:32225071
- Mstn: enables, IDA PMID:19644449
- Mtcl1: enables, IDA PMID:23902687
- Myod1: enables, IPI with Myod1 PMID:10652346
- Myom1: enables, IDA PMID:18177667; IEA
- Myom3: enables, IDA PMID:18177667; IEA
- Nectin1: enables, IPI with Nectin1 PMID:12826663
- Nectin2: enables, IPI with Nectin2 PMID:12826663; ISO
- Nectin3: enables, IPI with Nectin3 PMID:12826663
- Nkx2-5: enables, IDA PMID:11042197
- Nos2: enables, IDA PMID:9271491
- Nr2c1: enables, IPI with Nr2c1 PMID:9369481
- Nr6a1 (nuclear receptor subfamily 6, group A, member 1): enables, IDA PMID:7854358; IDA PMID:9025060
- Nrbp1: enables, IDA PMID:12176995
- Odc1: enables, IDA PMID:24967154
- Pdcd6: enables, IPI with Pdcd6 PMID:10200558; IDA PMID:27541325; IEA; ISO
- Pde2a: enables, IDA PMID:12271124; IBA; ISO
- Pdxp: enables, IPI with Pdxp PMID:24338687; IDA PMID:25783190
- Pirb: enables, IPI with Pirb (causally upstream of amyloid-beta binding) PMID:24052308; ISO
- Pkm: enables, ISO; ISS
- Plekhb1: enables, IPI with Plekhb1 PMID:15976448
- Pln: enables, IDA PMID:30299255
- Prdm9: enables, IDA PMID:24095733
- Prph2: enables, IPI with Prph2 (has input Prph2) PMID:20055437; IPI with Prph2 (has input Prph2) PMID:26420485; IPI with Prph2 (has input Prph2) PMID:28053051
- Ptgs2: enables, IPI with Ptgs2 PMID:12925531
- Pth1r: enables, ISS; IBA; IEA; ISO
- Ptpro: enables, IDA PMID:19573017
- Rabl3: enables, IDA PMID:32220963
- Rag1 (recombination activating 1): enables, IDA PMID:19396172; IDA PMID:9228952
- Rbm11: enables, IEA; ISO PMID:21984414
- Rbm44: enables, IDA PMID:21364893
- Ripk1: enables, IDA PMID:29440439; IEA; ISO
- Rom1: enables, IPI with Rom1 (has input Rom1) PMID:20055437; IPI with Rom1 (has input Rom1) PMID:26420485
- Rrm2: enables, IDA PMID:8876648
- Rtn4: enables, ISO; ISS
- Ruvbl2: enables, IPI with Ruvbl2 PMID:17636026
- Scarb2: enables, IPI with Scarb2 PMID:29199275; IEA; ISO
- Schip1 (schwannomin interacting protein 1): enables, ISO PMID:10669747
- Sgta: enables, ISO PMID:12878599
- Sgtb: enables, ISO PMID:12878599
- Siah1a: enables, IPI with Siah1a PMID:16615911
- Slc30a8: enables, IPI with Slc30a8 PMID:19095428
- Slc3a2: enables, IDA PMID:9915839
- Slc51a: enables, IDA PMID:17650074
- Slc8b1: enables, IPI with Slc8b1 (occurs in heart; occurs in brain) PMID:20018762; ISO; IEA
- Smchd1: enables, IDA PMID:26391951
- Sohlh1: enables, IDA PMID:22056784
- Sohlh2: enables, IDA PMID:22056784
- Spr: enables, IPI with UniProtKB:Q64105 PMID:9405351
- Srgap2: enables, IDA PMID:19737524; ISO
- Stat3: enables, IDA PMID:28065600; ISO
- Stk4 (serine/threonine kinase 4): enables, IEA; ISO PMID:11805089
- Stom: enables, IPI with Stom PMID:22850675
- Stub1: enables, IPI with Stub1 PMID:16307917; IEA; ISO
- Syndig1: enables, IDA PMID:20152115
- Syne1: enables, IDA PMID:22518138
- Syt10 (synaptotagmin X): enables, IDA PMID:10531343
- Syt3: enables, IDA PMID:10531343
- Syt6: enables, IDA PMID:10531343; IPI with Syt6 PMID:10531344
- Tbx1: enables, ISO; ISS PMID:9268629
- Tbx15: enables, IPI with Tbx15 PMID:17584735
- Tbx18: enables, IPI with Tbx18 PMID:17584735
- Tenm1: enables, IDA PMID:10225957; IDA PMID:12000766; IEA
- Tenm2: enables, IDA PMID:12000766; IEA
- Tenm3: enables, IDA PMID:12000766; IDA PMID:29414938; IEA
- Tenm4: enables, IDA PMID:12000766; IEA
- Terf2: enables, IPI with Terf2 PMID:9326950; IEA; ISO
- Tesc: enables, IDA PMID:14661968
- Thrsp: enables, IPI with Thrsp PMID:20952656
- Tm4sf19: enables, IDA PMID:38016540
- Tmem132a: enables, IPI with Tmem132a (has input Tmem132a) PMID:33324648
- Tmigd1: enables, IPI with Tmigd1 (has input Tmigd1) PMID:26342724
- Tpcn1: enables, IDA PMID:29562233
- Tpd52: enables, IDA PMID:9484778; IEA; ISO
- Trex1: enables, IPI with Trex1 PMID:11279105
- Trim12a: enables, IBA
- Trim30b: enables, IBA
- Tssk4: enables, IDA PMID:17927909
- Twist1: enables, IDA PMID:16502419
- Tyr: enables, IDA PMID:9918801
- Tyrp1: enables, IDA PMID:9918801
- Vwa1: enables, IDA PMID:23300779
- Wwtr1: enables, IDA PMID:16332960
- Zbtb1: enables, IDA PMID:22753936; IEA; ISO
- Zbtb7b (zinc finger and BTB domain containing 7B): enables, IPI with Zbtb7b PMID:22730529
- Zdhhc3: enables, IDA PMID:23793055
- Zfp318: enables, IPI with Zfp318 PMID:16446156
- Zfp365: enables, ISO PMID:16617106

Genes annotated directly: enables, ISO; IEA (12):
- Abcd1 (ATP-binding cassette, sub-family D member 1)
- Acp3 (acid phosphatase 3)
- Cav2 (caveolin 2)
- Cebpa (CCAAT/enhancer binding protein alpha)
- Cebpb (CCAAT/enhancer binding protein beta)
- Dnph1 (2'-deoxynucleoside 5'-phosphate N-hydrolase 1)
- Dpyd (dihydropyrimidine dehydrogenase)
- Erp29 (endoplasmic reticulum protein 29)
- Fcer1g (Fc receptor, IgE, high affinity I, gamma polypeptide)
- Pcyt1a (phosphate cytidylyltransferase 1, choline, alpha isoform)
- Srr (serine racemase)
- Syt4 (synaptotagmin IV)

Genes annotated directly: enables, IEA; ISO (251):
Rbpms, Cst7, Amhr2, Cep135, Mtpap, Slit2, Yars2, Neurog1, Dpy30, Adam10, Tnnc1, F11r, Flrt3, S100a11, Grhl1, Mmachc, Cby1, Slc33a1, Rela, Mid1, Ext1, Plek, Timm9, Bmpr1a, Sh3glb1,
Psmf1, Xdh, Slc25a27, Cryl1, Septin12, Acvr1, Hip1, Adrb2, Map3k13, Kyat1, Gale, Gstm7, Tarbp2, S100a6, S100a16, Mad2l1, Pycard, Serpinf2, Mthfd1l, Prkra, Eprs1, Pkd2, Sfpq, Gtf2a2, Dars2,
Cd4, Ptpa, Fzd9, Pex7, Pdgfc, Irf3, Hsp90ab1, Fbxo4, Slc4a1, Bax, Hsd17b4, Stc2, Supv3l1, Naga, Rack1, Eea1, Psph, Cubn, Cant1, Hpgds, Glb1, Lct, Hsp90aa1, Crym, AU021092,
Nr0b1, Tmem192, Tfap2b, Pon1, Rchy1, Abcb7, Mzf1, Tert, Ppcs, Snx2, Snx6, Aldh3a2, Bltp3b, Atg7, Snx9, S100a10, Col2a1, Irak2, Chrna7, Gstm4, Pml, Rab11fip2, Msh2, Srf, Ddit3,
Rbpms2, Elavl1, Nr2f2, Pdxk, Kars1, Pon3, Nudt21, Cnot9, Tymp, Dclre1b, Chmp4c, Snf8, Tsg101, Apoa2, Slc39a13, Abcb10, Srm, Top2a, Trex2, Xpa, Lhpp, Cdadc1, Tfrc, Trim8, Pheta1,
S100a5, Cat, Stk25, Rnf40, Tkt, Coro1a, Grem1, Pdlim4, Smad3, Xpnpep3, Ripk2, Glipr2, Kcnn4, Adra2a, Kmt2a, Nr0b2, Cenpf, Adipoq, Sod1, Kit, Xpnpep1, Bak1, Add2, Upb1, Atf3,
Gstm5, Ece1, Il17d, Adra2c, Ptprt, Pex11a, Kynu, Ugt1a1, Zdhhc2, Npm1, Trnt1, Papss1, Uxs1, Pip4k2b, Mvd, Smad4, Dck, Dgkd, Apoa4, B2m, Shmt1, Ephx2, Trim37, Card9, Lrrk2,
Wrn, Hoga1, Ache, Rasip1, Jchain, Chmp1a, Bnip3, Hsd11b1, Palb2, Prmt8, Ccl5, Usf1, Psmd7, Nacc2, Idh1, Vapa, Epm2a, Akt1, Nod1, Usf2, Mme, Snrpc, Camk2a, Zbtb4, Dusp29,
Hspb8, Sds, Gca, Pon2, Atp2a1, Hmox1, Sars1, Ndp, Dgcr8, Abcb9, Knstrn, Hnf4a, Erbb4, Acot7, Terf1, Dnaaf19, Lyrm4, Nlrc4, Gch1, Gadd45a, Tpst2, Bhlhe40, Nqo2, Rap1gap, Apoe,
Bnip3l, Pnpo, Cacybp, Drosha, Nog, Lpl, Stk26, Inpp5f, Grhpr, Rabep1, Aldh1a3, Banf1, Grm6, Hook1, Vps4b, Fzd4, Abcg4, Pdk2, Pecam1, Commd1, Slc11a1, Timm10, Cep43, Dab2ip, Pex11b,
Abcd3

Genes annotated directly: enables, ISO (191):
Aadat Abcg2 Abcg3 Acadl Acadm Acads Acsl6 Actn4 Add1 Adrb3 Aimp1 Alpi Alx1 Ang2 Ang3 Ang4 Ang5 Ang6 Aoc1 Aoc1l1 Aoc1l2 Aoc1l3 App Asmt AY761185
Bcl11a Bst2 Calcoco2 Camk2b Camk2d Camk2g Cars1 Casq2 Ceacam2 Ces1b Ces1c Chmp4b Cln6 Col9a1 Col9a2 Col9a3 Creb3l3 Csprs Ctbp1 Defa-rs10 Defa-rs12 Defa-rs2 Defa1 Defa10 Defa11
Defa13 Defa14 Defa15 Defa16 Defa17 Defa2 Defa20 Defa21 Defa22 Defa23 Defa24 Defa25 Defa26 Defa27 Defa28 Defa29 Defa3 Defa30 Defa31 Defa34 Defa35 Defa38 Defa39 Defa4 Defa40
Defa41 Defa5 Defa7 Defa8 Defa9 Dgkh Dscaml1 Efr3a Eno1 Ercc5 Fech Fgfr1 Fgfr2 Flna Fndc5 Fzd1 G6pd2 G6pdx Gbp2 Gbp2b Gbp3 Gbp7 Ghr Gimap7 Glud1
Gsta1 Gsta2 Gsta5 Gstm1 Gstm2 Gstm6 Gstz1 H2-D1 H2-K1 H2-L H2-Q1 H2-Q10 H2-Q2 H2-Q4 H2-Q6 H2-Q7 H2-Q8 H2-T23 Hhex Hnf1a Il6ra Irak1 Jun Kcnh2 Kcnn2
Khk Lrp6 Lrrfip1 Man2a1 Map3k11 Mbl1 Mgll Mid2 Mlx Morc2b Mtmr1 Mtmr7 Muc13 Nlgn4l Npr3 Ocm Pdcd10 Pdcd6ip Pheta2 Pitx2 Prmt2 Prps1l3 Psap Qtrt1 Rpe
Runx1 S100a1 S100a13 S100z Scly Septin5 Setmar Slc25a14 Slc5a5 Snx1 Sp1 Sp100 Ssbp1 Tap1 Tap2 Tfap4 Tgfbr2 Thbs1 Thra Tpd52l2 Tpst1 Trim9 Trp53bp2 Tsc2 Ttn
Txn1 Tyms Ugt1a2 Ugt1a5 Ugt1a6a Ugt1a6b Ugt1a7c Ugt1a8 Ugt1a9 Vapb Vps25 Xcl1 Zbtb16 Zbtb38 Zfp174 Zfp397

Genes annotated directly: enables, ISS; IEA; ISO (130):
Dapk3, Fxr1, Rab11fip3, St3gal2, Arnt, Atic, Naaladl1, Mmaa, Gbp5, Tpi1, Park7, Agxt, Miga2, Hars1, Hspb1, Tars2, Sirt6, Appl2, Clcn1, Hmgcs1, Pdgfa, Wars1, Thap1, Fut9, Map3k5,
Smim1, Efemp2, Tbc1d22a, Foxp2, Mgat2, Cbs, Cisd1, Pdgfra, Als2, Cda, Cryab, Padi2, Nadk2, Sting1, Slc26a5, Cited1, Sppl2a, Carnmt1, Qtrt2, Ficd, Rdh5, Stard3nl, Ggct, Vil1, Tox3,
Pank3, Paxx, Pld6, Mmut, Slk, Ikbkg, Zhx2, Chka, Stk10, Cpq, Fap, Mtus2, Tyrobp, Tgfb2, Nudt5, Abcg1, Bard1, Gss, Flt4, Ikzf3, Zhx3, Tyw5, Wdr54, Ntrk1, Gzma,
Whr1, Nfs1, Pafah1b3, Ambp, Cpox, Sdcbp2, Pou3f3, Pitpnm1, Gen1, Sppl3, Dpp4, Myh9, Rraga, Naa60, Irak3, Rab11fip4, Ucp2, Stard3, Exd2, Pgrmc1, Golga5, Cib2, Bloc1s6, Cyp2r1, Ccdc88a,
Sppl2b, Trpc6, Fbln5, Gyg1, Foxp3, Oxa1l, S100b, Tmem266, Pip4k2a, Sppl2c, Hif1an, Kif20b, Hsd17b1, Inhbb, Ect2, Casr, Crppa, Klhl7, Uba5, Rnf8, Chek2, Glce, Appl1, St6gal1, Stat5b,
H13, Phb2, Tppp, Coq9, Cisd2

Genes annotated directly: enables, ISS; ISO (42):
- Stat1 (signal transducer and activator of transcription 1)
- Ntrk2 (neurotrophic tyrosine kinase, receptor, type 2)
- Sephs1 (selenophosphate synthetase 1)
- Npc1l1 (NPC1 like intracellular cholesterol transporter 1)
- Tpm1 (tropomyosin 1, alpha)
- Ikbkb (inhibitor of kappaB kinase beta)
- Mkln1 (muskelin 1, intracellular mediator containing kelch motifs)
- Dnm1 (dynamin 1)
- Gla (galactosidase, alpha)
- Hnf1b (HNF1 homeobox B)
- Nudt16 (nudix hydrolase 16)
- Ide (insulin degrading enzyme)
- Jaml (junction adhesion molecule like)
- Pank1 (pantothenate kinase 1)
- Birc5 (baculoviral IAP repeat-containing 5)
- Blm (Bloom syndrome, RecQ like helicase)
- Parp1 (poly (ADP-ribose) polymerase family, member 1)
- Ceacam1 (CEA cell adhesion molecule 1)
- Morc2a (microrchidia 2A)
- Prps1 (phosphoribosyl pyrophosphate synthetase 1)
- Mff (mitochondrial fission factor)
- Chuk (conserved helix-loop-helix ubiquitous kinase)
- Creb3 (cAMP responsive element binding protein 3)
- Daxx (Fas death domain-associated protein)
- Acox1 (acyl-Coenzyme A oxidase 1, palmitoyl)
- Tcf3 (transcription factor 3)
- Mecom (MDS1 and EVI1 complex locus)
- Tpr (translocated promoter region, nuclear basket protein)
- Fxr2 (FMR1 autosomal homolog 2)
- Cd247 (CD247 antigen)
- Txnrd2 (thioredoxin reductase 2)
- Adcy8 (adenylate cyclase 8)
- Cep131 (centrosomal protein 131)
- Cip2a (cell proliferation regulating inhibitor of protein phosphatase 2A)
- Ang (angiogenin, ribonuclease, RNase A family, 5)
- Sox6 (SRY (sex determining region Y)-box 6)
- Miga1 (mitoguardin 1)
- Pdgfb (platelet derived growth factor subunit B)
- Fmr1 (fragile X messenger ribonucleoprotein 1)
- Tpm4 (tropomyosin 4)
- Tpd52l1 (tumor protein D52-like 1)
- Nr4a3 (nuclear receptor subfamily 4, group A, member 3)

Genes annotated directly: enables, ISS; ISO; IEA (7):
- Gdnf (glial cell line derived neurotrophic factor)
- Abcd2 (ATP-binding cassette, sub-family D member 2)
- Hspb6 (heat shock protein family B (small) member 6)
- Tpm2 (tropomyosin 2, beta)
- Gucy2e (guanylate cyclase 2e)
- Masp1 (MBL associated serine protease 1)
- Hpd (4-hydroxyphenylpyruvic acid dioxygenase)

Genes annotated directly: enables, ISS (14):
Nrf1, Prps2, Aox4, Gldc, Tlr9, Apoa1, Exd1, Flt1, Mgat4a, Acox2, Aox3, Aox2, Mdh2, Pafah1b2

Genes annotated directly: enables, IEA (7):
Cdsn Gpd1 Gpd1l Grpel1 Grpel2 Jam3 Myom2

Genes annotated directly: enables, IBA; ISO (5):
- Trim12c (tripartite motif-containing 12C)
- Trim30a (tripartite motif-containing 30A)
- Trim30c (tripartite motif-containing 30C)
- Trim30d (tripartite motif-containing 30D)
- Trim5 (tripartite motif-containing 5)

Shown not to apply (4):
- Nudt16l1 (nudix hydrolase 16 like 1): enables, ISS
- Tenm3 : enables, IDA PMID:29414938
- Galm (galactose mutarotase): enables, ISO
- Syt6 : enables, IPI with Syt6 PMID:10531344

Identifier: GO:0042803
Parent terms: is a identical protein binding; is a protein dimerization activity
